Organism: Rattus norvegicus
Source: Gene Ontology annotations
Aspect: biological process
Evidence codes: IEA electronic annotation; ISO sequence orthology

Genes annotated directly (2):
- Hyou1 (hypoxia up-regulated 1): involved in, ISO
- Prkn (parkin RBR E3 ubiquitin protein ligase): involved in, IEA; ISO

GO term: negative regulation of endoplasmic reticulum stress-induced neuron intrinsic apoptotic signaling pathway
Any process that stops, prevents or reduces the frequency, rate or extent of an endoplasmic reticulum stress-induced neuron intrinsic apoptotic signaling pathway.
Identifier: GO:1903382
Synonyms: down regulation of endoplasmic reticulum stress-induced neuron intrinsic apoptotic signaling pathway; down regulation of ER stress-induced neuron intrinsic apoptotic signaling pathway; down regulation of neuron intrinsic apoptotic signaling pathway in response to endoplasmic reticulum stress; down-regulation of endoplasmic reticulum stress-induced neuron intrinsic apoptotic signaling pathway; down-regulation of ER stress-induced neuron intrinsic apoptotic signaling pathway; down-regulation of neuron intrinsic apoptotic signaling pathway in response to endoplasmic reticulum stress
Parent terms: is a negative regulation of neuron apoptotic process; is a negative regulation of endoplasmic reticulum stress-induced intrinsic apoptotic signaling pathway; is a regulation of endoplasmic reticulum stress-induced neuron intrinsic apoptotic signaling pathway
Regulates: negatively regulates neuron intrinsic apoptotic signaling pathway in response to endoplasmic reticulum stress
